# mitochondrial tRNA processing

Organism: Gallus gallus
Source: Gene Ontology annotations
Aspect: biological process
Evidence codes: IEA electronic annotation

The process in which a pre-tRNA molecule is converted to a mature tRNA, ready for addition of an aminoacyl group, in the mitochondrion.

Genes annotated directly (2):
- TRMT10C (tRNA methyltransferase 10C, mitochondrial RNase P subunit): involved in, IEA
- TRMT61B (tRNA methyltransferase 61B): involved in, IEA

Further genes annotated to more specific terms (11):
- MTO1 (mitochondrial tRNA translation optimization 1)
- RPUSD4 (RNA pseudouridylate synthase domain containing 4)
- TRIT1 (tRNA isopentenyltransferase 1)
- ELAC2 (elaC ribonuclease Z 2)
- TRNT1 (tRNA nucleotidyl transferase 1)
- GTPBP3 (GTP binding protein 3 (mitochondrial))
- TRMT5 (tRNA methyltransferase 5)
- TRUB2 (TruB pseudouridine synthase family member 2)
- CDK5RAP1 (CDK5 regulatory subunit associated protein 1)
- TRMU (tRNA 5-methylaminomethyl-2-thiouridylate methyltransferase)
- PRORP (protein only RNase P catalytic subunit)

Identifier: GO:0090646
Parent terms: is a mitochondrial RNA metabolic process; is a mitochondrial RNA processing; is a tRNA processing
Child terms with annotated genes: mitochondrial tRNA modification (9); mitochondrial tRNA 5'-end processing (2); mitochondrial tRNA 3'-end processing (3)
